Organism: Mus musculus
Source: miEAA, TransmiR Transcription factors precursor

microRNAs (77):
mmu-mir-3073b, mmu-mir-34a, mmu-mir-709, mmu-mir-7019, mmu-mir-1843a, mmu-mir-6978, mmu-mir-8105, mmu-mir-7a-1, mmu-mir-151, mmu-mir-7065, mmu-mir-129-2, mmu-mir-3473d, mmu-mir-499, mmu-mir-6967-1, mmu-mir-12198, mmu-mir-6966, mmu-mir-30d, mmu-mir-6984, mmu-mir-7650, mmu-mir-6905, mmu-mir-3968, mmu-mir-3077, mmu-mir-98, mmu-mir-5103, mmu-mir-143,
mmu-mir-6996, mmu-mir-6353, mmu-mir-6907, mmu-mir-706, mmu-mir-343, mmu-mir-6915, mmu-mir-5623, mmu-mir-6900, mmu-mir-5112, mmu-mir-6995, mmu-mir-8093, mmu-mir-12184, mmu-mir-6392, mmu-mir-3073a, mmu-mir-6236, mmu-mir-6914, mmu-mir-3100, mmu-mir-145a, mmu-mir-339, mmu-mir-7237, mmu-mir-6415, mmu-let-7c-2, mmu-mir-6960, mmu-mir-7658, mmu-mir-6911,
mmu-mir-6933, mmu-mir-7054, mmu-mir-1903, mmu-mir-7046, mmu-mir-21a, mmu-mir-200c, mmu-mir-6896, mmu-mir-2139, mmu-mir-7052, mmu-mir-141, mmu-let-7f-2, mmu-mir-760, mmu-mir-101c, mmu-mir-7043, mmu-mir-697, mmu-mir-128-1, mmu-mir-7b, mmu-mir-688, mmu-mir-6397, mmu-mir-7073, mmu-mir-425, mmu-mir-3113, mmu-let-7b, mmu-mir-719, mmu-mir-191,
mmu-mir-137, mmu-mir-6952

microRNA set: Ncor2
